Organism: Rattus norvegicus
Source: Alliance of Genome Resources disease annotations
Evidence codes: IEA electronic annotation

Associated genes (2):
- Amt (aminomethyltransferase): implicated via orthology, IEA based on AMT (Hsa)
- Amt-ps1 (aminomethyltransferase, pseudogene 1): implicated via orthology, IEA based on AMT (Hsa)

Disease: glycine encephalopathy 2
A glycine encephalopathy that has material basis in homozygous or compound heterozygous mutation in the AMT gene, which encodes a member of the glycine cleavage system (protein T), on chromosome 3p21.
Identifier: DOID:0061001
Synonyms: GCE2
Parent terms: is a glycine encephalopathy
